Gene list: regulation of nuclear division
Species: Homo sapiens
Database: Harmonizome dataset GO Biological Process Annotations 2023
Description: Any process that modulates the frequency, rate or extent of nuclear division, the partitioning of the nucleus and its genetic information. (Gene Ontology, GO_0051783)
Link: http://amigo.geneontology.org/amigo/term/GO_0051783
Set type: biological process
Association: gene-biological process associations from curated gene annotations
Measurement: association by literature curation

Genes (20):
- PKMYT1 (protein kinase, membrane associated tyrosine/threonine 1)
- CCDC8 (coiled-coil domain containing 8 subunit of 3M complex)
- CUL7 (cullin 7)
- FBXO43 (F-box protein 43)
- PIN1 (peptidylprolyl cis/trans isomerase, NIMA-interacting 1)
- L3MBTL1 (L3MBTL histone methyl-lysine binding protein 1)
- BORA (BORA aurora kinase A activator)
- CAV2 (caveolin 2)
- RCC1 (regulator of chromosome condensation 1)
- MKI67 (marker of proliferation Ki-67)
- PRMT5 (protein arginine methyltransferase 5)
- PDXP (pyridoxal phosphatase)
- KIF20B (kinesin family member 20B)
- CUL9 (cullin 9)
- OBSL1 (obscurin like cytoskeletal adaptor 1)
- DAPK3 (death associated protein kinase 3)
- NEK2 (NIMA related kinase 2)
- CDCA2 (cell division cycle associated 2)
- CDC25C (cell division cycle 25C)
- FBXO5 (F-box protein 5)
